Organism: Macaca mulatta
Source: Gene Ontology annotations
Aspect: biological process
Evidence codes: IBA biological aspect of ancestor; IEA electronic annotation

Genes annotated directly (3):
- SLC35C1 (solute carrier family 35 member C1): involved in, IEA
- FCSK (fucose kinase): involved in, IEA; IBA
- FUOM (fucose mutarotase): involved in, IEA

GO term: GDP-L-fucose salvage
The formation of GDP-L-fucose from L-fucose, without de novo synthesis. L-fucose is phosphorylated by fucokinase and then converted by fucose-1-phosphate guanylyltransferase (EC:2.7.7.30).
Identifier: GO:0042352
Synonyms: GDP-L-fucose biosynthesis, salvage pathway; GDP-L-fucose biosynthetic process, salvage pathway
Parent terms: is a GDP-L-fucose biosynthetic process; is a metabolic compound salvage
